Organism: Gallus gallus
Source: Gene Ontology annotations
Aspect: biological process
Evidence codes: IEA electronic annotation

Genes annotated directly (1):
- DLX2 (distal-less homeobox 2): involved in, IEA

GO term: negative regulation of photoreceptor cell differentiation
Any process that stops, prevents, or reduces the frequency, rate or extent of photoreceptor cell differentiation. An example of this process is found in Drosophila melanogaster.
Identifier: GO:0046533
Synonyms: down regulation of photoreceptor cell differentiation; down regulation of photoreceptor differentiation; down-regulation of photoreceptor cell differentiation; down-regulation of photoreceptor differentiation; downregulation of photoreceptor cell differentiation; downregulation of photoreceptor differentiation
Parent terms: is a negative regulation of neuron differentiation; is a regulation of photoreceptor cell differentiation; is a negative regulation of multicellular organismal process
Regulates: negatively regulates photoreceptor cell differentiation
